Organism: Homo sapiens
Source: Enrichr library Rummagene kinases
Set type: gene sets mined from supplementary tables of open-access papers
Resource: https://rummagene.com/

Genes (30):
APOLD1, CASP7, CMIP, CSF2RB, FAM110C, FBN2, GBP1, GBP2, GBP3, HEATR1, IFFO2, IL1R1, LRRC32, MAPK6, MMP25, MT1X, MT2A, NONO, PIEZO1, PLA2G2A, PPAN, PPAN-P2RY11, RALGDS, RILPL2, SERPINB2,
SUPT6H, TMPRSS4, TRAM2, XIRP1, ZC3H12A

Set: PMC10363146-41598 2023 38681 MOESM1 ESM.pdf-343-CDK2 CDK2
Study: PMC10363146
